microRNA set: mmu04142 Lysosome
Species: Mus musculus
Database: miEAA, miRWalk Pathways mature

microRNAs (26):
mmu-let-7b-5p, mmu-miR-124-3p, mmu-miR-125b-5p, mmu-miR-136-5p, mmu-miR-149-5p, mmu-miR-15a-5p, mmu-miR-17-5p, mmu-miR-181a-5p, mmu-miR-19b-3p, mmu-miR-223-3p, mmu-miR-24-3p, mmu-miR-26a-5p, mmu-miR-297a-5p, mmu-miR-29c-3p, mmu-miR-301b-3p, mmu-miR-30e-5p, mmu-miR-324-3p, mmu-miR-340-5p, mmu-miR-34b-5p, mmu-miR-362-5p, mmu-miR-425-5p, mmu-miR-451a, mmu-miR-541-5p, mmu-miR-758-3p, mmu-miR-7b-5p,
mmu-miR-9-5p
